ovarian serous cystadenocarcinoma (part 3 of 4)
Rattus norvegicus, Rat Genome Database disease ontology annotations

An ovary serous adenocarcinoma that has material basis in glandular epithelium, in which cystic accumulations of retained secretions are formed.

Identifier: DOID:5746
Parent terms: is a ovarian cystadenocarcinoma; is a ovary serous adenocarcinoma; is a Serous Cystadenoma
Evidence codes: ISO sequence orthology

Genes annotated directly: ISO from ClinVar, continued:
Ankrd46, Ppme1, Parp14, Nf2, Pik3c2b, Cish, Pja2, Fdcsp, Fbxo21, Ceacam19, Cpe, Nmi, Rps9, Phrf1, Mios, Mybpc1, RT1-Db1, Mzb1, Lamb1, Txnl4a, Naaladl1, Arl16, Map7d1, Bcl3, Dapl1,
Tcea3, Phb1, Ddx41, Serpina1, Corin, Foxp1, Ifi35, Vps51, Polr1g, Myef2, Exosc8, Tmem135, Rexo4, Slc7a6, Magi2, Rin3, Fbrsl1, Cox6a1, Lyrm1, Yju2b, Apmap, Map3k10, Glis3, Plxna1, Pcbd1,
Cfap276, Slc25a51, Ramp3, Luc7l1, Ndfip1, Wdr41, Akap13, Fundc2, Ung, RT1-DOa, Ehmt1, Spag17, Grpel1, Shfl, Gemin6, Tubg1, Cct3, Trps1, Homer1, Mtx1, Meikin, Crlf1, C10h16orf89, Rnf220, Dgkq,
Slc2a8, Lama1, Fkbp3, Fcgrt, Tbc1d2b, Padi3, Kiaa1549, Elovl4, St8sia1, Ube2z, Zfp709, Rasgrp1, Pdhb, Sh2b2, Carf, Slc25a5-ps11, Nlrc5, Snx11, Pudp, Zmat1, Rfc5, Gpt, Etl4, Pank3, Lmnb2,
Sytl1, Pabir2, Pmaip1, Csnk2b, Gmcl1, Wdr47, Appbp2, Hic1, Rrp7a, Cul1, Plpp1, Atn1, Fchsd1, Adamts20, Fst, Ndufb7, Ift25, Ro60, Fam81b, Surf4, Ylpm1, Slc2a4rg, Snrnp25, Bcl2l11, Psmd3,
Proc, Zfp618, Icoslg, Alkbh7, Med18, Mrtfa, Rabl3, Six3, Prss27, Lamc3, Armc1, Farsb, Bclaf1, Trim14, Clec4m, Samd3, Hsdl2, Nnt, Cttn, Eif4g1, Gp6, Grik5, Cactin, Itfg2, B4galnt4,
Ahi1, Poldip3, Rgs5, Ctss, Cap1, Eif5, Plcd1, Lzts2, Phtf1, Zbtb7c, Tmem190, Micu3, Gadd45gip1, Kiaa1210, Mtx3, Ptms, Atr, Acacb, Nemf, Ccdc33, Arhgap15, Pabpc4, Ptgis, Ccnb2, Top1mt,
Tle5, Slc24a2, Dpp8, Lmbr1l, Mier1, Lsm7, Mpv17l2, Efnb1, Ttpal, Nphp4, Cldn6, Rab11b, Clcn2, Wdr54, Scmh1, Rint1, Cenph, Serpine1, Chek1, Entpd7, Wfdc2, Rcor3, Tbc1d17, Scn1b, Tmem45a,
Gal3st1, Mapk12, Shld2, Pmpca, Ethe1, Acsl1, Fcho1, Vps26b, Znfx1, Dynlt1, Ikzf5, Nt5c2, Prkcq, Anxa6, Mtif2, Lsm1, Fam3b, Ankdd1a, Ttk, Nr4a3, Agmat, Ubap1, Bcl2l13, Slc23a2, Kat2b,
Plekhm2, Rgs3, Dpf1, Adamts8, Ecsit, Atg101, Creb3l4, Slc35f5, Pou6f2, Rspo3, Csmd3, Dock10, Mxi1, Rps6ka5, Rfc2, Med22, Akr7a3, Slc25a32, Hibch, Gpd2, Rpl26, Grk5, Prdm16, Zfp609, Cks2,
Pak4, Ctnnbip1, Msh6, Lrrc15, Tnfaip2, Gfpt2, Dgat2l6, Icos, Mtif3, Cnksr2, Dcn, Yipf6, Cbl, Fhl2, Extl3, Dlg2, Ugcg, Drc3, Fam193b, Maip1, Lysmd3, Pcid2, Slc34a2, Slc7a4, Atp2c1,
Atp5pf, Pus7, Ppp1r9a, Pcare, Txnrd1, Fat4, Acot9, Mapk1, Rasgrp4, Kndc1, Esyt2, Tsr3, Adrm1, Lzts3, Xpnpep1, Fam186b, Kcnip3, Nampt, Timm9, Psmf1, Cib3, Rxfp1, Lpin3, Aatf, C1qa,
Miat, Raph1, Acp3, Dok1, Imp4, Ltb4r, Cirbp, Ano2, Hells, Usp54, Glt8d1, Capza2, Vnn1, Zcchc7, Ccdc61, Fbxl13, Txn1, Klf2, Tunar, Ssrp1, Myh15, Elk4, Ppp2r2c, Itgam, Pds5a,
Smarcd2, Cemip2, Aff2, Tmem71, Sema4b, Slc38a7, Tmem44, Wwtr1, Vwa8, Npas3, Zfp11, Sema3g, Ces4a, C20h6orf15, Prpf39, Fzd6, Polq, Grin3b, Kcne4, Clasp1, Slc2a5, Tsnaxip1, Ift46, Ehmt2, Ctcfl1,
Mettl3, Bkgd, Ift43, Adss1, Acsl4, Adgrl2, Rusc2, Zc3h13, Slc33a1, Figla, Tyro3, Zfp111, Tbc1d32, Ndrg3, Dnah14, Srpx2, Cnot4, Pign, Phf13, Ints13, Cfdp1, Helq, Dnpep, Ndrg2, Ap1s1,
Pparg, Washc4, Ddah2, Leo1, Ice2, Rnd2, Fgd2, Fbxw12, Gse1, Arhgef9, Cdc6, Flnc, Man1a1, Pkp2, Ttc29, Txndc15, Fpgs, Npepps, Mob1b, Mettl8, Pdk2, Cep83, Zfp74, Rab27b, Gramd4,
Sytl2, Bcl7b, Rpusd3, Dnajb4, Tkt, Timm8b, Eef1akmt2, Mras, Slmap, Tmem139, Tbx1, Hdhd2, Capn2, Tent5c, Galnt8, Pstk, Klrd1, Hpcal1, Ffar4, Zdhhc21, Mxd4, Gxylt2, Atxn7l2, Slc15a3, Nop56,
Zdhhc22, Cdc7, Psma7, Strip1, Fnip1, Angptl4, Hspa12b, Zfp58, Herc6, Apool, Ammecr1l, Cbx2, Zfp385c, Ccr3, Senp7, Ppm1f, Lrrc1, Rxra, Rassf8, Slc27a4, C10h17orf75, Polr1a, Eif2b1, Acsf2, Zc3h7a,
Echdc2, Ncf4, Pde4a, Zfp652, Mrpl23, Klk12, Angel2, Chtop, Stc2, Met, Rcn3, Stra6, Mcur1, Zfp330, Coprs, Tmem144, Bcor, Hectd4, Ccdc127, Sec23b, Chaf1a, C1h10orf88, Zfand4, Mlip, R3hdm4,
Fam241b, Fam81a, Hdlbp, Snx5, Rilp, Cflar, Rnf135, Ints1, Ppp1r14b, Barx1, Tmem63b, Dnajb6, Cwf19l2, Brox, Zfp174, Ly6k, Lamc2, Cdhr4, Rfx7, Dop1a, Lin37, Zfp212, Gpr173, Coq2, Nat14,
Eef1akmt3, Megf11, Shc2, Chodl, Slc12a5, Tmem268, Dap3, Rgs2, Nfkbie, Agpat5, Pbx2, Setd1b, Lcn1, Jarid2, Fa2h, Lgr5, Fgfr2, Fig4, Fibp, Nptn, Ubl7, Itgbl1, Sec31a, Rab38, Prmt3,
Pcnx1, Mrps11, Acad8, Smg9, Rasgrp2, Pou2f3, Copg2, Med31, Rbm10, Prim1, Spcs1, Cyp2d4, Telo2, Ring1, Cers3, Gabrb2, C19h1orf198, Rhpn2, Vdac1, Cmbl, Spire1, Map4k2, Tm9sf4, Wdr13, Ripk2,
Slc7a2, Adam8, Fadd, Dlec1, Cux1, Suv39h1-ps1, Prtfdc1, Eif3g, Krt18, Kidins220, Trim23, Cdh15, Cct5, Atp6v0d1, Cd38, Oip5-as1, Apcdd1l, Aspg, Arap1, Setd3, Ap4b1, Il18r1, Znf780b, Them4, Tmem222,
Blnk, Ngdn, Fer, Zfp7, Dhcr24, Syn3, Xdh, Mycbpap, Saxo4, Nav2, Tf, Carns1, Gatb, P2rx4, Efcab9, Psd2, Sh3gl1, Arhgap22, Selenop, Slc30a9, Rft1, Sema3a, Pou2f2, Vcl, Ptprj,
Zfp292, Chchd7, Prss22, Akr1b15, Slc22a13, Tnfaip1, Id4, Ablim1, Pdcd11, Sf3b4, Zim1, G6pd, Itih5, Pcsk6, Kl, Slc23a1, Etv5, Mbd5, Acoxl, Nup58, Dio1, Cplane2, Mlycd, Hbe1, Ubb,
Ing1, Hilpda, Eif2ak3, Tkfc, Hykk, Dennd4c, Frmd4b, Ppp1r15b, Rpap2, Il1b, Rsph14, Mmadhc, Rrp9, Fzr1, Uaca, Iars2, Atp5f1a, Lin54, Aopep, Cngb1, Mmachc, Myadm, Pih1d1, Pard6a, Reep2,
Caprin1, Dgat1, Dbf4, Rnf125, Pik3r6, Xpo4, Polr3gl, C9h6orf132, Jtb, Zmynd19, Abcf1, Dctn5, Mt1a, Emp2, Adam33, Cd177, Rhd, Rbbp7, Pdia4, Cd209d, Setd7, Reps1, Vps29, Efr3a, Slurp1,
Erg, Cfap92, Pi4k2a, Gpsm2, Pnoc, Ypel2, Kif23, Med15, Gulp1, Tspan14, Fam234a, Npc1, Acsm5, Tnfrsf4, Ppp1r26, Zfx, Pde3a, Snx19, Asgr1, Krt13, Pax2, Tgm1, Dnajb13, Prpf38b, Dpagt1,
Ddx10, Sfpq, Rftn2, Elof1, Cdc40, Asb7, Nme4, Col8a2, Sdf4, Lilrb3, Pag1, Stam2, Mrpl36, Lrwd1, Ppp3r1, Cttnbp2, Nipa2, Psmd14, Cdk2ap2, Il10ra, Sergef, Srrd, Faf2, Jag2, Sh3kbp1,
Ccdc134, Gak, Sin3b, Fam117b, Zfp324, Dcdc1-ps1, Slc14a2, Zcwpw2, Gpr157, Ano7, Zfp347, Smpd4, Dydc2, Agtpbp1, Armc8, Cacul1, Gadd45g, Tmbim6, Itgb3, Ptpn4, Pigp, Dapk1, Adcyap1r1, Pigo, Arfgef2,
Ankib1, Oser1, Tfap2c, Rps27, Cdhr2, Zfp462, Llph, Fbxo8, Hspb8, Rfx1, Bap1, Loxhd1, Snx32, Wdr70, Ryr1, Anapc7, Diaph3, Nasp, Agr3, Tm9sf2, Ntng2, Ap3s1, Cyp4f18, Cibar2, Arhgap42,
Bfar, Gltp, Pofut2, Nrg2, Smap1, Helz2, Tbc1d4, Tubb4a, Polr3e, Galnt12, Hmga1, Dhx38, Podxl2, Atmin, Scp2, Hdac4, Pla2g2c, Slc6a11, Mtr, Ppp2r1b, Bdp1, Hnf1b, Irf2bp2, Spire2, Scn11a,
Gpaa1, Parp4, B4galt6, Nwd1, Npr1, Slc13a5, Evi5l, Lmnb1, Wdr76, Cntn1, Smg8, Mfap2, Nlrp6, Tmc1, Lrrtm4, Ppm1g, Hormad1, Asic3, Nudt14, Svep1, Cidec, Nfatc4, Laptm4a, Mcam, Esd,
Rgs9, Mtmr4, Clec4g, Chmp4b, Kdm5a, Vars1, Neu4, Elmod3, Lmod1, Stmp1, Cdc42se1, Sdc4, Mlf2, Acyp1, Nfia, Stk31, Itgb6, Nat10, Gpcpd1, Dnali1, C17h10orf67, Tm7sf3, Tlr6, Mtf2, Ephb2,
Nxf1, Mapt, Rpl23, Get4, Rpl13, Sirt4, Nab2, Csf2ra, Nmral1, Tex10, Hipk2, Ythdc1, Rps14, Cox7a2, Opn4, Chst1, Mid1ip1, Poln, Usp47, Mapkapk5, Fgfr4, Tnfsf13b, Minar1, Slc26a7, Cant1,
Prg4, Mrpl43, Efhc2, Ccl25, Enkd1, Proca1, Acot7, Prag1, Atp13a1, Tppp3, Gask1a, Ass1, Spidr, Tsacc, Tp53bp1, Bend4, Napb, Dus1l, Csrnp3, Itsn1, Smyd3, Prpf4b, Dlgap5, Cnksr3, Dlk1,
Tpx2, St7l, Atg16l1, Gas2, Naxd, Tceal8, Lrch3, Adamts6, B4galnt3, Pebp1, Nsd3, Brca2, Wdr18, Bmal1, Uqcrc1, Sarm1, Pdzk1ip1, Meg3, Dpy19l3, Eif5a2, Obp2a, Cd8a, Ankrd12, Crebbp, Nckap5l,
Nuf2, Tm2d1, Adgrg2, Bach1, Mindy2, Runx2, Trim27, Akip1, Panx1, Cpa4, St3gal3, Zbtb11, Mcu, Tom1l1, Tmem184c, Dcun1d1, Tmem52b, Ago4, Vps41, Zfp583, Sftpb, Tbl1x, Got1l1, Ptpn23, Nrbf2,
Tle4, Sbno1, Snrpb, Cops4, Cfap97, Dbt, Nexmif, Gnb1, Sycp2, Jup, Ydjc, Pfkp, C11h3orf70, Lipt1, Ebna1bp2, Dcaf11, Ptprc, Acp1, Arhgef12, Klrg2, Usp25, Bmper, Hcst, Adh5, Vsig10l,
Fnta, Saxo2, Castor1, Muc16, Tbc1d31, Camk1d, Abca5, Nr1h3, Shpk, Ndufb1, Timeless, Zw10, Med4, Zfp90, Cxcl14, Odf2, Cav2, Foxo1, Sh2b1, Tmem269, Nod2, Entrep1, Tor1aip1, Cnot2, Pced1a,
Clns1a, Top2a, Tmem65, Rcor1, Ppargc1b, Ywhaq, Wdr5, Prkar1a, Retreg2, Mthfd1, Smurf1, Gprc5c, Tusc2, Rragb, Rassf4, Cdkn2c, Ltk, Gas7, Clvs1, Nsd2, Ndufab1, Spc25, Arnt, Mnmip1, Tmprss9,
Prkd3, Mrpl18, Foxh1, Phkb, C5h1orf159, Mri1, Cpped1, Parvg, Utp23, Ndufa12, Gtf2f1, Iqck, Gtf2a2, Azi2, Adgrg3, Xrcc5, Efs, Nkain4, Camk2n1, Dmxl2, Mia3, Xrn2, Prdx5, Srgap3, Btla,
Slc5a5, Btaf1, Itprid2, Phf2, Crnkl1, St8sia6, Stk32a, Atad2b, Ddx19a, Akap3, Scgb2a1, Tfap4, Nedd9, Dolpp1, Phip, Tgfb1i1, Dnah1, Ccdc174, Epb41l1, Tent4a, Yeats2, Fbxl19, Nxf3, Cavin2, Rnf111,
Sec22a, Lats1, Dhx16, Mrpl13, Ntaq1, Etaa1, Cdh6, Arid3b, Whr1, Acsm3, Mamdc4, Lemd3, Adgra2, Stpg1, Kdm6b, Rufy3, Rrm1, Dip2c, Trmt10c, Caps2, Slc25a10, Tdrd12, Majin, Srr, Amph,
Pard6b, Gal3st4, Cfap74, Bcar3, Pdlim5, Mpp7, RT1-DMb, Exosc2, Med29, Lrrc58, Phf21b, Rpain, Psmd13, Slc9a9, Polr3d, Elmo1, Klhl30, Gls, Nudcd1, Mical3, Vps8, Rmi1, Bcl6, Chd8, Ppfia4,
Prdm11, Zmym6, Snap47, Ugt3a1, Brd9, Rasgef1c, Klk10, Dhdds, Nmnat1, Coq7, Cox7a1, Slc17a9, Mapk8, Ccdc18, Ttc17, Fgr, Rps6ka3, Cib1, Mpp2, Mt1-ps3, Fli1, Manbal, Lyrm7, Actr3, Zfand1,
Traf2, Twist1, Zc3hav1, Rabif, Atat1, Tardbp, Ift56, Dcdc2a, Ptpn2, Dmbx1, Prr22, Sulf1, C7h12orf56, Prdm4, Mamstr, Spata21, Tgfbrap1, Trim45, Ppig, Cfap206, Tmem200b, Olfm3, Serinc3, Rbm22, Hat1,
Tnrc6b, Slc71a1, Cox18, Ocel1, Gtf3c2, Lin9, Chmp2b, Emilin2, Elmod2, Prdx4, Man2a2, Sftpa1, Slc4a4, Kif24, Gdpd1, Pld3, Cdh2, Cmas, Cenpt, Grk2, Trmt112, Slc45a3, Ube2e1, Fkbp7, Mrap2,
Kat7, Rab30, Krt16, Usp33, Mau2, Terf1, Ankrd28, Pgk1, Katnb1, Mnd1, Gtpbp3, Ebf2, Mkrn2os, RT1-Hb-ps1, Cldnd1, Tsc22d3, Cops5, Rps15, Uqcc5, Rplp0, C1h19orf47, Klhl8, Nubp2, Lmtk3, Ehbp1l1,
Rnf216, Nos1, Atp5mk, Isg20, E2f2, Cacna1c, Zfp326, Nav3, Fbh1, Sdhd, Pick1, Mbip, Slc4a9, Scyl3, Rhpn1, Hes6, Kif21a, Emp3, Vsig1, Nt5m, Ccnh, Odad4, Zfp410, Ksr2, Rbm44,
Fancb, Tpp1, Ptgs1, Usp50, Tubb6, Gtf3c5, Tceal9, Cracd, Mideas, Slc25a30, Acp2, Plekhg1, C20h21orf58, Ppp1r10, Sdhb, Setd5, Aplp1, Slc31a1, Cryzl1, Hint2, Tmem35b, Sptlc1, Maz, Ptp4a2, Mdn1,
Reln, Dlx5, Usp20, Ipo5, Il17rc, Cfap46, Znf740, Abcc1, Psmb3, Tmem33, Ppfia1, Taf11, Sqstm1, Ncoa7, Cobll1, Plekha6, Erap1, Il1rn, Lamp2, Thrap3, Sack1a, Nipsnap2, Afmid, Nr1i3, Klhl42,
Ppp1r3b, Wfdc8, Wwp1, Tmem134, Rdx, Mcm6, Braf, Rdh13, Lamp1, Rassf1, Iqce, Cetn2, Spc24, Crebzf, Atg10, Dhrs13, Eif2a, Naa60, Zbtb20, Tvp23b, Pold2, Crip3, Deptor, Dcaf13, Coq3,
Psmd11, Psmg2, Arc, Dnajc27, Pard6g, Cep72, Slf2, Map3k8, Cdc25c, Myo5b, Acads, Dpysl4, Tpk1, Znhit6, Alkbh2, Zmynd10, Ston2, Cdc25b, Mia2, Shld1, Plekhn1, Ttll10, Zfp467, Pitx1, Rab5a,
Lnx2, Plcxd1, Jrkl, Ctsk, Plaat1, Tnfsf14, Masp2, Jam2, Chrdl1, Klhl35, Sqor, Mrps10, Xpo5, Commd4, Fez1, Ets1, Mtss1, Dock3, Utp18, Mx2, Inppl1, Adgra3, Armc5, Nudt6, Grb14,
Dpp3, Sack1d, Stkld1, Tsr2, Zzef1, Col5a2, C4h3orf22, Prkch, Mob2, Mepce, Pde1b, Pabir3, Pigu, Lgals1, Ash2l, Rnf13, Spock1, Gid8, Tiparp, Aspm, Anp32b, Dctn2, Hs6st2, Tspan13, Pnrc2,
Snx13, Myg1, Ywhag, Tuba1c, Psme3ip1, Ctr9, Cdk1, Jakmip2, Etfa, Neto1, Marchf3, Lrrc41, Pdgfrl, Mff, Nup88, Ythdf2, Zdhhc16, Rps16, Orc2, Camlg, Ostf1, Asb13, Rarres2, Cmtm4, Slc19a3,
Fam216a, Prelid2, Ttc27, Tmem70, Eif5a, Lrrc57, Alpg, Ece1, Pqbp1, Nif3l1, Sgo1, Foxp4, Wdr44, Slc44a1, Zfyve21, Htt, Cmtm7, Nectin3, Ido1, Mtrf1l, Sostdc1, Pitrm1, Pheta1, Atf4, Col16a1,
Ascl3, Abcg1, Atad2, Gata6, Thap12, Ints12, Cep55, Syt13, Supt16h, Nrf1, Ptgr2, Trmt2a, Zcchc4, Epb41l2, Itgb8, Inpp4a, Ube2l6, Cct7, Cenpx, Trip10, Stx8, Capn13, Srl, N4bp1, Stt3a,
Arhgap26, Mt3, Cfap61, Cggbp1, Clcn5, Cfb, Pkm, Catsper2, Kif5a, Slc5a1, Pstpip2, Mecom, Cpne7, Sack1h, Ift57, Hm13, Tmem216, Pus10, Oga, Ptprg, Trim36, Exoc7, Ubald1, G3bp1, Cmya5,
Tdrd5, Donson, Mcm7, Pex7, Smc5, Lilrb4, Pfkfb2, Slc25a40, Emsy, Mest, Glmn, Slc38a5, Ccdc126, Kcnj11, Esyt3, Osmr, Sprr3, Cpsf2, Triap1, Camkk1, Smoc1, Padi4, Calm3, Micu2, Snx16,
Adgrf1, Fasn, Slc6a15, Mxra7, Naf1, Ace, Prkar2a, Ell2, Rpl7, Puf60, Pcdh7, Myo1b, Dglucy, Xrcc6, Agtr1a, Prkacb, Lrig3, Impdh1, Duox1, Kcnj15, Gpbp1, Ppp1r2, Myo9a, Lipa, Fam114a2,
Fastk, Cmc1, Sun2, Klk9, Akr7a2, Eif3f, Gigyf1, Pgghg, Ncoa3, Trip4, Esf1, Rusf1, Cd2, Tmem8b, Tmem165, Hsbp1l1, Misp, Rnf121, Fyttd1, Cnot7, Slc15a5, Zgrf1, Riok3, Snx21, Bckdk,
Znhit3, Btk, Kirrel3, Slc39a13, Cd81, Gucy1a2, Nusap1, Fbln1, Kpna6, Lrp10, Irx1, Ciao3, Rbl2, Kcnmb3, Dsc3, Pcmtd2, Adat1, Zfp622, Ccdc106, Aacs, Dhx35, Scand1, Mapk10, Hpf1, Mapk13,
Shmt1, Ube3c, Cntn6, Ybx1, Upp1, Slc39a11, Hnrnpk, Galnt9, Dazap2, Afg3l2, Spin1, Angel1, Tead2, Laptm5, Epha10, Bdh2, Tmod4, Sephs1, Cd74, Cdk19, Pum3, Cdkal1, Zbtb45, Lrrc74b, Bicral,
Zfp623, C17h6orf52, Skp1, Rtkn, Fdps, Pfkm, Evc2, Mlx, Pgbd1, Gabpb2, Akap8l, Srpx, Dnah10, Dip2a, Ppil2, Dbi, Trib1, Cald1, Wrap53, Tomm7, Epx, Parp16, Ap3m1, Dmtn, Rsrp1,
Usp32, Cdpf1, Tmem38b, Cfap141, Arhgap31, Eme1, Uxs1, Glp2r, Cdk5r1, Me2, Prb1, Arpc2, Gskip, Amz2, Rrp15, Dusp7, Neil3, Haus2, Pitpnb, Ddx60, Syne2, Sh2d2a, Uba7, Gdap1, Zdhhc13,
Armh3, Mark2, Bclaf3, Resf1, Gart, Mapk6, Cenpv, P2rx6, Hus1, Slc4a8, Cables2, Galp, Ttpa, Cimip2b, Mgat4b, Tbce, Noxred1, Cspg5, Dnm2, Hipk4, Mat2a, Mybl2, Matr3, Pggt1b, Ankrd13c,
Mef2d, Sema5b, Zscan21, Clcc1, Snrnp70, Cyc1, Sh3bp5l, Drc11, Rpl24, Pradc1, Rmp64, Sesn2, Casp9, Atp2a2, Ttc39a, Samd5, Ddx5, Ckm, Trmt44, Unc13a, Gtf3c3, Actn3, Tgm3, Madd, Cacnb1,
Tatdn1, Serpinb5, Wnt16, Atp5mc2, Fgf18, Odf2l, Cpne5, Rnf40, Gdpd3, Tpm4, Mettl26, Sugp1, Pask, Slc4a11, Acad10, Cfap69, Phc3, Apobec2, Zbtb26, Cnep1r1, Lonrf1, Spata2L, Pml, Spef2, Rbm48,
Pias2, Stk36, Cdh12, Gk5, Nop53, Pdzd11, Cep120, Pate2, Fam217b, Ssh1, Vps35l, Piwil1, Derl2, Phc2, Eml2, Ttc19, Rsu1, Ankrd24, Nup210, Slc25a29, Tcf7l2, Bud13, Matn2, Mtfmt, Farsa,
Zbtb47, Ik, Myh3, Slc48a1, Tor2a, Ctsa, Pigs, Slc66a1, Iffo1, Hibadh, Rac2, Gal, Rer1, Rangap1, Ntrk2, Cep112, Cd9, Ift54, Tmem108, Nelfa, Clip2, Mms19, Xpo1, Enpp2, Pyroxd2,
Ctdsp1, Gstm4, Ptpn12, Pnck, Elp6, Cert1, Kif21b, Lrrc8b, Spsb1, Hsp90aa1, Gpam, Rarg, Sec31b, Pxdn, Stap2, Selenoo, Tyrobp, Thnsl2, Zc3h12c, Slc22a14, Klf7, Usf2, Sema3f, Chek2, Nop14,
Zwint, Fbl, Bptf, Glul, Rbms1, Uba6, Slc19a2, Slc45a4, Nt5c3b, Smug1, Ndufa11, Gfap, Ddx59, Gchfr, Ephb3, Rnf43, Trmt1, Canx, Ccdc146, Ska3, Hdac7, Stra8, Nol6, Pcdh15, Slc22a23,
Ccdc6, Scamp1, Ankrd13b, Map3k7cl, Srrm1, Gyg1, Prim2, Rspry1, Txlng, Pcmt1, Kcng1, Pdcl, Mmgt1, Igfals, Cnot9, Parp10, Epas1, Zfp366, Klhl24, Nprl2, Lonp1, Sh3d19, Arfgap3, Polr2h, Zfp329,
Mpv17, Slc20a2, Magi1, Cyp46a1, Maml3, Kif18a, Cpox, Chpf, Luzp1, Parp12, Macrod2, Slc6a14, Tbl1xr1, Msantd2, Vti1a, Memo1, Kri1, Smarca5, Golt1b, Ctdsp2, Vps13d, Mtfr2, Ak4, Amy1, Rictor,
Fam162a, Tspan12, Ogfr, Inpp5j, Kif5b, Izumo1, Rps29, Scnn1b, Atp9a, Fam204a, Kdm4c, Trim16, Copz1, Atp8b1, Ift20, Chlsn, Cep63, Syk, Wdr33, Uap1l1, Lingo1, Polr1d, Fam227b, Eef2, Nme9,
Dcaf10, Zc3h3, Cdc25a, Pwwp2b, Mfge8, Dync1li2, Blacat1, Peli2, Ptk7, Ccdc13, Lingo2, Clp1, Ruvbl2, Ppp3cb, Xrcc1, Dzip1l, Fsd2, Polr3g, Mcrs1, Cxcl16, Ncr2, Khdc4, Pfkfb3, Mtmr11, Ddi2,
Plekhh2, Atp13a2, Nmd3, Spen, Ltbp1, Antxrl1, Smarcb1, Dnm1l, Stk4, Btf3l4, Eml4, Ap1g1, Myb, Gosr1, Gnb4, Gba2, Ms4a10, Nherf1, Lair1, Ap5b1, Mycl, Prr3, C1h9orf40, Upf3b, Tnrc6c,
Zc3h12a, Bcl11a, Idh1, Asap2, Dnaaf19, Ikbke, Setdb1, Tspan7, Tprkb, Prkcz, Dmap1, Tcf4, Lum, Myt1l, Gcnt3, C13h1orf226, Igf1r, Mtus1, Ctsw, Erp44, Hsp90ab1, Polk, Hsp90b1, Wars1, Mettl5,
Adam22, Elfn1, Exog, Abitram, Nr5a2, Stard10, Kdm1b, Stard7, Dok5, Setd1a, Casd1, Gabrp, Kpna4, Tmprss3, Asl, Tnrc18, Inpp5e, Fbxl2, Xbp1, Las1l, Myrip, Lrp3, Snx6, Atp6v1b1, Lmtk2,
Cnot11, Clasrp, Rabl6, Syngr3, Ubac2, Herc3, Ptgs2, Srpra, Stat5a, Mrps31, Plagl2, Zmiz2, Epor, Zfp14, Iho1, Hivep3, Isoc2a, Pwwp2a, Strip2, Sh3glb1, Cd34, Trim3, Rbfa, Wdr4, Plagl1,
Cenpn, Cyp24a1, St3gal5, Mier3, Msx1, Zfp641, Msantd4, Mta3, Ecel1, Syne3, Sfrp1, Tent5b, Zdbf2, Emg1, Espl1, Casp2, Fam219b, Snx22, Has1, Zfp575, Sntn, Men1, Dhx34, Dnttip1, Ackr2,
Spopl, Camsap3, Npas2, Ppp1r13b, Tmed6, Mocs1, Hapln4, Mrps18b, Aurkb, Grk6, Mtus2, Ttl, Ppib, Zkscan5, Cfap100, Rpl10a, Rnf146, Syt1, Apba3, Ppp1cb, Rab33b, Gstm5, Efna5, Pigf, Ncbp3,
Dcakd, Spmip5, Pdgfd, Csrnp1, Htr5a, Slc39a6, Slc16a5, Ddrgk1, Zfp532, Myh10, Smpdl3a, Ubxn6, Sgf29, Rdh16, Lekr1, Socs4, L1td1, Pla2g4a, Kat5, Ndfip2, Mettl13, Zfp541, Tll1, Ajuba, Esco1,
Nup35, Urod, Ccdc170, Tspan8, Il17d, Grk4, Hif3a, Klhl26, Mllt6, Gli2, Cacna1f, Cog3, Ppil6, Fads3, Hnrnpr, Chsy1, Vapb, Fer1l5, Naaa, Nrg1, Myh7b, Dazap1, Cdk7, Slc6a17, Acbd6,
Ube2q1, Orai1, Ap1ar, Zscan18, Zfyve1, Sipa1l3, S100a9, Rps3, Hmgxb3, Slc35b2, Armcx1, Erg28, Anxa4, Kif18b, Mgst2, Abca6, Zp3, Tnks2, Mpped2, Rock1, Asph, Sun1, Mmp14, Prss56, Trim24,
Bmp2k, Capn15, Smad4, Megf9, Efhd1, Parp8, Hrob, Zfp36l1, Ctf1, Cdk5rap3, Akirin1, Snrnp27, Ddx50, Vwa5b1, Cop1, Slc5a8, Hspa13, Map3k5, Pgr, Sez6l2, Khk, Btrc, Insig2, Wnk1, Slc29a4,
Abcf3, Dctn4, Asic4, Pde6c, Supt7l, Adamts12, Lck, Mapk9, Diaph1, Tmem176a, Pax8, Usp10, Pigr, Fam117a, Slc9a8, Trpv2, Mapk3, Edem3, Lrfn5, Exph5, Ppa1, Rasd2, Brsk2, Ngly1, Zmym2,
Septin3, Nudt5, Ankle1, Nln, Usp15, Itih6, Cds2, Camk2g, Lancl2, Bend2, Pex19, Ssb, Capn10, Cdh26, Lin7c, Tsen15, Cp, Sh3glb2, Runx1t1, Tspoap1, Jakmip1, Ccdc124, Tatdn3, Tnc, Socs7,
Cimip2c, Gnpda2, Btn2a2, Acly, C10h17orf58, Ifitm2, Ptger1, Kdelr1, Oplah, E2f7, Tcof1, Pla2g12a, Cep89, Tor1aip2, Uqcrh, Hook1, Impact, Grsf1, Rap2c, Il17b, Arap3, Prr14, Entrep2, Wwox, Rbm3,
Vps37a, Prx, S1pr1, Ddx17, Rbck1, Mbnl2, Sorcs2, Gnpda1, Pabpc1l, Arhgef39, Map2k4, Nodal, Deup1, Dtx4, Prom1, Rpl37a, Ghr, Mettl25b, Ssh3, Zdhhc5, Robo2, Psmb6, Dvl3, Dgcr2, Tars1,
Nup205, Ect2, Cul4b, Cul7, Tent4b, Cadps, Hif1an, Trpm5, Catsper1, Rbm18, Bmpr1a, Hrh4, Dnase1l3, Khdrbs1, Dym, Hcn2, Poldip2, Aldh3a1, Cd19, Apex2, Sult1c2a, Tfap2e, Vps36, Rnf138, Anapc5,
Ncoa1, Srrm2, Trim68, Plekha2, Cacnb3, Atp23, Mfhas1, Ntsr2, Sema4f, Gsto2, Rexo1, Arhgap44, Gbgt1, Klf6, Mdc1, Ngrn, Wnt7a, Cep170b, Daam2, Cyp1a2, Zfp787, Psmc4, Ublcp1, Chdh, Mark3,
Zbtb2, Arl2bp, Ska1, Ripor3, Yars1, Emc2, Cfap45, Tjap1, Dcp1b, Troap, Ctif, Trim29, Ndufaf2, Hacd3, Dock4, Coch, Pold1, Os9, Hepacam2, Lrrfip2, She, Pkib, Polr3c, Arl6, Larp4b,
Tssk3, Micall2, C18h18orf54, Olfml1, Brwd3, Gramd2a, Ciroz, Uchl1, Prss36, Dusp23, Dlk2, Slc35b3, Zik1, Fbxl17, Msln, Pdgfa, Spindoc, Slc16a12, Cyth1, Vwa5b2, Ccdc142, Snrpb2, Nisch, Fhip1b, Mug6,
Trim55, Ahnak, Crcp, Sod2, Abcb8, Thbs1, Galnt5, Syce1, Rbm33, Bud23, Col18a1, Frrs1, Metrn, Pgpep1, C10h1orf35, Fastkd1, Bmp8a, Prpf40a, Bub3, Kdm8, Tnf, Mrpl48, Fam184a, Gnai2, Rapgef5,
Zfp346, Gmppb, Ift140, Rpl37, Vbp1, Intu, Leng8, Plxna2, Tfcp2l1, Ftsj3, Prune2, Anks4b, Psmd8, Slc12a9, Tspan6, S100pbp, Dhx57, Ciz1, Zfp41, Htr2c, Ngb, Rpl7a, Lcp1, Lpar1, Phldb3,
Igf2bp1, Eci1, Banp, Mrps30, Fam78a, Grwd1, Pmpcb, Otud6b, Naalad2, Ccdc9b, Pxk, Drc1, Dmbt1, Tspan32, Pnpla7, Pkp4, Tnfrsf11a, Poli, Tnfrsf8, Rps7, Slc24a3, Ndel1, Naa15, Tsc22d2, Hspb1,
Lztfl1, Fcsk, Cnot6l, Sfmbt2, Galnt1, Cpt1c, Zfp592, Ipo9, Ptch2, Slc33a2, Cd4, Armc2, P2ry2, Gas2l1, Uhmk1, Cox20, Med12, Srpk3, Slamf6, Tiprl, Psmc6, C3h9orf78, Cbx1, Kcnv2, Irf3,
Cfap58, Gsto1, Hbs1l, Armc9, Lrrc8a, Gna14, Zfp318, Rnaseh2a, Stxbp5, Nacc2, Fbxo3, Iftap, Cmklr2, Cab39l, Il2rb, Ints2, Vsig2, Jpt1, Kcmf1, Utp20, Ptprn, Ran, Aifm3, Hdac2, Il3ra,
Ergic2, Gatd3a, Bmpr1b, Apold1, Cdk4, Arhgef4, Nadk, Lfng, Lzts1, Epsti1, Sec16a, Btf3, Ipcef1, Srp19, Gtse1, Efcab5, Golm2, Tmem117, Dnajc1, Yif1b, Pkp3, Rabl2, Selenbp1, Sugt1, Znf709l,
Osgep, Usp19, Stat2, Glp1r, Tnnt3, Naa10, Ppp4r3a, Arhgef26, Seh1l, Ndufa9, Scel, Cdk2ap1, Reps2, Cyb5d2, Sqle, Snorc, Hax1, Slc6a16, Rpsa, Ldhb, Ppp6r2, Psme2, Bzw2, Rapgef2, Hs3st2,
Scamp4, Fpr1, Rbpms2, Lpar3, Zfp612, Pdp2, Nrxn1, Zfp658, Slc38a6, Hectd3, Afg2a, Fbxl20, Slc5a11, Usp35, Cacng2, Washc2c, Rbm19, Mmp15, Ikzf3, Tctn2, Spats2, Trrap, Cd99, Tex261, Fam169a,
Trim26, Irf7, Igf2bp3, Ccdc30, Srprb, Hmbs, Gmeb1, Slc38a4, Inip, Brd4, Ccdc137, Tmem132d, Ptgr1, Pde1c, Ldah, Qpctl, Apol2, Nipal3, Hk2, Csrp2, Ralgapa1, Zbtb25, Cd226, Haus7, Bola1,
Ankar, Mnt, Ppp1r21, Ssu72, Hsbp1, Psmb4, Csnk1g1, Gtf2i, Kifc2, Otogl, Wasl, Snrpf, Il33, Nicn1, Abhd12b, Atp8a2, Lrrc23, RT1-Da, Tmem129, Popdc1, Trappc8, Chka, Syf2, Afdn, Serpina3n,
Shisa8, Unc45a, Crat, Poglut3, Aqp5, Capn5, Cd83, Abhd4, Elfn2, Galnt16, Plekhg6, Rab6b, Mark4, Mgst3, Slbp, Chrnb4, Kdr, Bri3, Evpl, Pcyt2, Ppp4r2, Tab1, Siral1, Higd1a, Pdcd5,
Ndufa3, Atg4b, Pdgfra, Krit1, Spon1, Esrp1, C10h5orf15, Kif16b, Lonrf2, Tank, Tnks, Sub1, Mir155hg, Tldc2, Man1a2, Utp15, Engase, Cndp2, Rpap1, Rnf157, Magoh, Frg1, Sgta, Phldb1, Nr6a1,
Heatr5a, Lrrc61, Vps54, Gli3, Il15ra, Txn2, C5h9orf152, Rpl4, Dmxl1, Nalf1, Aldh3b1, Rufy2, Dguok, Gpr108, Ttc22, Bcl2l1, Gpatch11, Zbtb18, Lrrn4cl, Nagpa, Slc38a2, Noc2l, Deaf1, Slc50a1, Cep68,
Sertad4, Ca11, Heatr5b, Sars1, Atp1a3, Mospd2, Scaper, Pxmp2, Mga, Golga2, Crbn, Jhy, Snapc4, Tbc1d10a, Nostrin, Capn9, Dcaf6, Zfp653, Vsig4, Ankrd16, Pcnx2, Bpifb3, Nelfe, Wfikkn2, Morc3,
Exoc3l1, Srsf3, Ksr1, Lrrc47, Slc15a1, Casp6, Zfp42, Klf13, Dmtf1, Fbxo15, Colq, Paip1, Slc4a2, Fam229b, Orc4, Cfap43, Bcat2, Prpf3, Btbd10, Gria4, Ppp1r36, Cdh22, Tanc2, Chmp2a, Neto2,
Xrcc2, Yes1, Fads2, Kera, Rasa2, Slc12a4, Zfp707, Ppp2r5e, Cybc1, Ezh1, Stag3, Csnk1d, Trip11, Nfs1, Mfsd4b2, Rnls, Crb3, Ppp3cc, Usp4, Wscd2, Gatd1, Drc9, Ehd1, Klc2, Plch2,
Tp63, Rhoc, Slc2a10, Pfkfb4, Dcaf1, Slc5a6, Rc3h2, Pkd1l2, Sh3gl3, Immp1l, Pdzd4, Adamtsl1, Rasal1, Plin5, Ptcd2, Serpinb6a, Ccndbp1, Abcb9, Dcaf7, Mcts1, Stard3, Xkr4, Cnot12, Bicc1, Mov10,
Pik3r1, Tbc1d30, Slpi, Scd, Zfp853, Ss18, Eif3d, Tars3, Shcbp1, Ddx51, Tpte2, Rhoq, Tax1bp1, Etf1, Dnajc4, Ints11, Trim67, Zfp24, Cecr2, Alg3, Chst6, 6430548M08Rikl, Tert, Fyco1, Cckbr,
Ptpn11, Dmkn, Limch1, Znf235, Vps4a, Ypel5, Gtpbp4, Tspan33, Suz12, Tmem209, Cox5a, Smc1a, Psmc5, C2h1orf162, Pa2g4, Tmc4, Rpia, Hcls1, Kat8, Rrp12, Atp6v0b, Arhgef10, Ccdc85a, Tnip1, Apom,
C10h16orf96, Rorc, Fem1c, Bpgm, Slc4a3, Kiz, Pias4, Tmem266, Clk1, Lifr, Ugdh, Sbk1, Xpa, Htra1, Hnrnpf, Cpne1, Mrps35, Faxc, Dpf2, Adcy7, Dnah9, C5h8orf34, Trim15, Actl6a, Dennd4b,
Iah1, Xxylt1, Plpp2, Mfsd6, Fbxw11, Renbp, Chrnd, Aak1, Bbln, Ndufb9, Ppp2cb, Cstf3, Lasp1, Cthrc1, Slc2a13, Vwa1, Ddx42, F8, Rnf114, Eif3e, Dchs1, Kynu, Ciao2a, Sypl2, Notch4,
Fgf11, Rnf185, Lipc, Myo15a, Flot1, Trim65, Arfgef1, Raver1, Lyg2, Arfgap1, Cog5, Atf7ip2, Mmp20, Rig1, Cdc42ep5, Hecw1, Man2c1, Mroh5, Sik3, Pxn, Miga1, Pdzrn3, Tcf3, Banf1, Rab28,
Lrp8, Apbb3, Trim8, Gdf6, Grin2b, Zfp644, Bok, Mei1, Ccny, Tubgcp5, Ssr1, Ano6, Mrpl35, Zyg11b, Snw1, Rps6kc1, Ibsp, Isoc1, Klk11, Elapor2, Col14a1, Piezo2, Dorip1, Lrrc42, Alox5ap,
Stk16, Lrrc69, Lrp1b, Mfap3, Aldh3b3, Nid1, Snx1, Zfp458, Col5a1, Tmem143, Cd163, Sema6a, Cpa5, Snx12, Zfhx4, Tns4, Fnbp4, Map2k3, Zc3hc1, Mdm4, Grik2, Sestd1, N4bp2l2, Dyrk1a, Galntl6,
Vezt, Cd101, Nabp2, Tti2, Nnmt, Ccdc80, Kif9, P4htm, Pgc, Cxadr, Elf3, Rab2b, Rhbdf2, Dpp10, Rptor, Limk1, Eprs1, Becn1, Golga3, Arhgap23, Papln, Stxbp3, Ints7, Pkmyt1, Psd,
Itm2b, Fmo1, Lrrc37a, Tacc2, Cdc42ep4, Sidt2, Plin4, Ahctf1, Tubgcp2, Tmcc2, Fam53b, Tcf12, Ahr, Rpl19, Fbxo9, Araf, Nrde2, Sec14l1, Ripply3, Kremen2, Parp2, Slc10a3, Trpc4ap, Pcyt1b, Cyb5r1,
Fen1, Mdfic, Ncdn, Alpk1, Dcaf17, Urb2, Psd3, Git1, Cdh11, Cdk14, Ddost, Insr, Aspscr1, Zcwpw1, Smpd2, Cuta, Asap3, Sat1, Mrpl55, Ccdc107, Cd2ap, Slc38a11, Echdc3, Zfyve19, Map2k1,
Hexd, Ncor2, Hephl1, Gtf2h3, Prss16, Rpl7l1, Egfl6, Spp1, Hyal1, Tram1, Adgrl4, Nup153, Ppid, Ark2n, Tbx18, Hp1bp3, Atp1a4, Cdc16, Abcb1a, Faxdc2, Sdk1, Bcap31, Arl6ip4, Smim29, Bzw1,
Cyp1b1, Tm6sf2, Ociad1, Rhobtb3, Kcnh1, Supt3h, Tubb2a, Nop2, Gnl2, Firrm, Pigg, Slc30a5, Zfp619, Slx9, Vcpip1, Calr, Snhg7, Rela, Sucla2, Exoc2, Srp68, Ube2c, Jmjd8, Tead1, Swsap1,
Apeh, Pak5, Limk2, Creld2, Usp37, Erbb4, Ggnbp2, Emc4, Tcn2, Brca1, Arl6ip6, Lsp1, Txndc11, Znrf1, Rimklb, Aunip, Syngr1, Cyb561a3, Tpcn2, Gtf2b, Smad1, Skic2, Glmp, Rps20, Pld6,
Sptbn4, Sec24d, Gata3, Trabd, Il11ra1, Rpl32, Elk1, Adamts14, Ykt6, Tomm70, Acox1, Fis1, Mapk11, Lhfpl6, Plekhb2, C1h9orf85, Eln, Gpc6, Exosc1, Akr1b1, Sema3d, Pacsin3, Rinl, Relb, Mfsd8,
Wdr31, Ptdss1, Ca8, Slc38a10, Usp3, Gpr153, Plekhh3, Skor1, Zdhhc4, Gpatch1, Cd59b, Lrriq1, Cxcl2, Stk10, Pxmp4, Mok, Tmc2, Nsun6, Serpini2, Lrmda, Eps8l2, Tollip, Tmem25, Disp2, Smpd1,
Cgref1, Shisa9, Tmem92, Hadh, Camkk2, Was, Brpf3, Zfp639, Tmem54, Prr15l, C15h14orf93, Mbd6, Dmwd, Cox14, Arfip2, Qtgal, Unc5b, Grin2c, Prpf6, Dhx36, Jph1, Gsdma, Edc3, Actr2, Mcph1,
Slc37a4, Rgs12, Polr2d, Tram2, Sec24b, Zfp422, Lmbrd1, Tyw1, Bcl11b, Mindy1, Abhd14b, Exoc3, Slc26a8, Kics2, Tgfbr3, Tmem126a, Osbpl8, Rnf31, Mrpl11, Tmem255b, Sstr3, Cdkn3, Ssbp3, Ostm1, Prss41,
Cox6b1, Prr29, Wdfy1, Slc9a7, Hacl1, Serinc2, Krt8, Septin7, Prmt2, Ankrd13d, Epha2, Rnf44, Rhbdl2, Tnip2, Ankrd2, Spata7, Cdk12, Unc50, Arhgap27, C1rl, Tcfl5, Cxxc4, Ppp1r14c, Slit1, Slc6a12,
Traf3ip3, Porcn, Fignl1, Ubap2, Gabbr2, Ptprn2, Rgl1, Chordc1, Tor3a, Rsrc1, Strn3, Ampd3, Tmod3, Zic4, Upk1b, Timm17a, Rtf1, Pnpla4, Actn1, Rsf1, Ube2t, Spry4, Ing5, Eif2ak1, Nlrp1a,
Egr1, Tnfsf10, Birc6, Retreg3, Rbbp5, Kdm2b, Cdc37l1, Elp5, Srsf5, Zfp503, Lamp3, Slc25a12, Sclt1, Amt, Syt2, Eya3, Fbxo2, Ikzf4, Fes, Mterf3, Morn1, Vps9d1, Prkg1, Zbp1, Sap30bp,
Ptk2, Pctp, Robo3, Slc36a1, Tnpo3, Fkbpl, Fhip2b, Dpy19l1, Zc3h14, Utrn, Ghitm, Esyt1, Zmym4, Coxfa4l3, Gpld1, Prima1, Ywhab, Clip1, Ifi44, Plekhs1, Acbd5, Slc26a2, Pwp1, Styxl2, Plk4
